GO term: beta-mannosidase activity
Species: Bos taurus
Database: Gene Ontology annotations
Description: Catalysis of the hydrolysis of terminal, non-reducing beta-D-mannose residues in beta-D-mannosides.
Identifier: GO:0004567
Parent terms: is a mannosidase activity
Aspect: molecular function
Evidence codes: IBA biological aspect of ancestor; IEA electronic annotation; ISS sequence or structural similarity

Genes annotated directly (1):
- MANBA (mannosidase beta): enables, IEA; IBA; ISS
